inner ear receptor cell differentiation
Macaca mulatta, Gene Ontology annotations

The process in which relatively unspecialized cells, acquire specialized structural and/or functional features of inner ear receptor cells. Inner ear receptor cells are mechanorecptors found in the inner ear responsible for transducing signals involved in balance and sensory perception of sound.

Identifier: GO:0060113
Synonyms: inner ear hair cell differentiation
Parent terms: is a mechanoreceptor differentiation; part of inner ear development
Child terms with annotated genes: inner ear auditory receptor cell differentiation (11); vestibular receptor cell differentiation (2); inner ear receptor cell development (17); inner ear receptor cell fate commitment (1)
Aspect: biological process
Evidence codes: IEA electronic annotation

Genes annotated directly (1):
- USH2A (usherin): involved in, IEA

Further genes annotated to more specific terms (19):
- ATP8B1 (ATPase phospholipid transporting 8B1)
- CLRN2 (clarin 2)
- GABRA5 (gamma-aminobutyric acid type A receptor subunit alpha5)
- GABRB2 (gamma-aminobutyric acid type A receptor subunit beta2)
- GABRB3 (gamma-aminobutyric acid type A receptor subunit beta3)
- GRXCR1 (glutaredoxin and cysteine rich domain containing 1)
- IFT88 (intraflagellar transport 88)
- JAG2 (jagged canonical Notch ligand 2)
- KCNQ1 (potassium voltage-gated channel subfamily Q member 1)
- MYO3B (myosin IIIB)
- MYO6 (myosin VI)
- PAFAH1B1 (platelet activating factor acetylhydrolase 1b regulatory subunit 1)
- PLS1 (plastin 1)
- SLC4A7 (solute carrier family 4 member 7)
- SOD1 (superoxide dismutase 1)
- TPRN (taperin)
- TSKU (tsukushi, small leucine rich proteoglycan)
- USH1C (USH1 protein network component harmonin)
- WHRN (whirlin)
